Organism: Caenorhabditis elegans
Source: Gene Ontology annotations
Aspect: biological process
Evidence codes: IEP expression pattern; IGI genetic interaction; IMP mutant phenotype

Genes annotated directly (13):
- daf-1 (Cell surface receptor daf-1): involved in, IMP PMID:6583682; IMP PMID:8893028
- daf-11 (Receptor-type guanylate cyclase daf-11;guanylate cyclase): involved in, IMP PMID:6583682; IMP PMID:8893028
- daf-14 (Smad-related protein daf-14): involved in, IMP PMID:6583682
- daf-25 (Dauer abnormal formation protein 25): involved in, IMP PMID:21124868
- daf-4 (Cell surface receptor daf-4;Serine/threonine-protein kinase receptor;receptor protein serine/threonine kinase): involved in, IMP PMID:6583682
- daf-7: involved in, IMP PMID:6583682
- daf-8 (Smad protein daf-8): involved in, IMP PMID:6583682
- egl-4 (cGMP-dependent protein kinase;cGMP-dependent protein kinase egl-4): involved in, IMP PMID:26434723; IMP PMID:6583682
- gcy-12 (Receptor-type guanylate cyclase gcy-12): involved in, IMP PMID:26434723
- ins-35 (INSulin related): involved in, IMP PMID:26838180
- lin-29 (C2H2-type domain-containing protein;Zinc finger transcription factor lin-29): involved in, IMP (happens during response to heat) PMID:20843862
- lin-42 (PAS domain-containing protein;Period protein homolog lin-42): involved in, IEP PMID:20843862; IGI with daf-12 PMID:20843862; IMP (happens during response to heat) PMID:20843862
- ubh-1 (Ubiquitin carboxyl-terminal hydrolase): involved in, IGI with daf-1 PMID:32371398; IGI with daf-7 PMID:32371398; IGI with daf-14 PMID:32371398; IMP PMID:32371398

Further genes annotated to more specific terms (8):
daf-2, daf-28, egl-3, ins-2, ins-3, ins-4, ins-6, kpc-1

GO term: negative regulation of dauer larval development
Any process that decreases the rate, frequency, or extent of dauer larval development, the process whose specific outcome is the progression of the dauer larva over time, through the facultative diapause of the dauer (enduring) larval stage, with specialized traits adapted for dispersal and long-term survival, with elevated stress resistance and without feeding.
Identifier: GO:0061067
Parent terms: is a negative regulation of nematode larval development; is a regulation of dauer larval development
Regulates: negatively regulates dauer larval development
Child terms with annotated genes: negative regulation of dauer entry (9)
